Disease: Parkinson's disease 4
Species: Homo sapiens
Database: Alliance of Genome Resources disease annotations
Description: A late onset Parkinson disease that has material basis in heterozygous triplication of the SNCA gene, which encodes alpha-synuclein, on chromosome 4q22.
Identifier: DOID:0060895
Synonyms: autosomal dominant Lewy body Parkinson's disease 4; autosomal dominant Lewy body Parkinson disease 4; autosomal dominant Parkinson's disease 4; autosomal dominant Parkinson disease 4; PARK4
Parent terms: is a autosomal dominant disease; is a late onset Parkinson's disease; is a Lewy body dementia
Evidence codes: IAGP association of genotype and phenotype; IEA electronic annotation

Associated genes (1):
- SNCA (synuclein alpha): implicated via orthology, IEA based on Snca (Mmu) | implicated, IAGP
